ciliary transition fiber
Xenopus laevis, Gene Ontology annotations

A nine-bladed, propeller-like protein complex that links the distal end of the basal body and the cilium to the plasma membrane. Functions in protein sorting and gating (i.e. active and passive transport of proteins in and out of the cilium).

Identifier: GO:0097539
Synonyms: cilial transition fiber; cilial transition fibre; ciliary transition fibre; cilium transition fiber; cilium transition fibre
Parent terms: is a intracellular protein-containing complex; part of cilium
Aspect: cellular component
Evidence codes: IEA electronic annotation

Genes annotated directly (3):
- cep164.L (centrosomal protein 164kDa L homeolog): part of, IEA
- cep164.S (centrosomal protein 164kDa S homeolog): part of, IEA
- fbf1.L (Fas (TNFRSF6) binding factor 1 L homeolog): part of, IEA
